small GTPase binding
Schizosaccharomyces pombe, Gene Ontology annotations

Binding to a small monomeric GTPase.

Identifier: GO:0031267
Parent terms: is a GTPase binding
Aspect: molecular function
Evidence codes: IBA biological aspect of ancestor; IEA electronic annotation; IPI physical interaction; ISM sequence model; ISO sequence orthology; ISS sequence or structural similarity

Genes annotated directly (15):
- bet4 (Rab geranylgeranyltransferase alpha subunit): enables, ISS
- dis3 (3'-5' exoribonuclease subunit Dis3): enables, IPI with pim1 PMID:8896453
- gid1 (GID complex subunit, Ran GTPase binding protein Gid1): enables, ISS
- hba1 (Ran GTPase-binding protein Hba1): enables, ISM
- los1 (karyopherin exportin-T Los1): enables, IEA; ISO
- mug109 (Rab GTPase binding protein upregulated in meiosis II): enables, ISM
- nxt2 (nuclear import protein Nxt2): enables, ISO; IEA
- ptb1 (geranylgeranyltransferase type 2 beta subunit Ptb1): enables, ISS
- rga3 (Rho-type GTPase-activating protein Rga3): enables, IPI with cdc42 PMID:30279276
- rga4 (Rho-type GTPase-activating protein Rga4): enables, IPI with cdc42 PMID:30279276
- rga6 (Rho-type GTPase-activating protein Rga6): enables, IPI with cdc42 PMID:30279276
- SPOM_SPAC644.13C (Rab GTPase-binding protein): enables, ISO
- sro7 (Lgl family protein): enables, ISO
- yip3 (Rab GTPase-binding protein): enables, ISM
- yip5 (Rab GTPase-binding protein): enables, IEA; ISO

Genes annotated directly: enables, IEA (12):
kap95 kap123 kap113 rid1 nmd5 kap114 kap109 mtr10 for3 crm1 fus1 cdc12

Genes annotated directly: enables, IBA (6):
mog1, muk1, rna1, rud3, vam6, vps901
